ACTC1 (Homo sapiens): relations recorded in curated interaction databases

ACTC1 interacts with AATK (IntAct/BioGRID) [PMID 25852190]; ABI1 (BioGRID) [PMID 30890647]; ABLIM3 (BioGRID/HPRD) [PMID 15337165]; ABRA (BioGRID/HPRD) [PMID 11983702, 33961781]; ACIN1 (BioGRID) [PMID 30890647]; ACOT1 (BioGRID) [PMID 30890647]; ACTA1 (BioGRID) [PMID 30890647]; ACTA2 (BioGRID) [PMID 22939629]; ACTB (IntAct/BioGRID/HPRD) [PMID 8913639, 26496610, 30890647, 33961781, 34079125]; ACTBL2 (BioGRID) [PMID 30890647]; ACTG1 (BioGRID) [PMID 35271311]; ACTL6A (BioGRID) [PMID 30890647]; ACTN4 (BioGRID/HPRD) [PMID 12042308, 30890647]; ACTR10 (BioGRID) [PMID 30890647]; ACTR1A (BioGRID) [PMID 30890647]; ACTR1B (BioGRID) [PMID 30890647]; ACTR2 (HPRD) [PMID 12019562]; ACTR3 (BioGRID) [PMID 30890647]; ADARB1 (BioGRID) [PMID 32433965]; ADD1 (BioGRID) [PMID 30890647]; ADD3 (BioGRID) [PMID 30890647]; ADNP (BioGRID) [PMID 30890647]; AFAP1 (BioGRID/HPRD) [PMID 12134071]; AHCTF1 (BioGRID) [PMID 30890647]; AHCY (IntAct) [PMID 28877994].
ACTC1 interacts with AIMP2 (BioGRID) [PMID 30890647]; ANG (HPRD) [PMID 8127865]; ANLN (BioGRID) [PMID 30890647, 31586073]; ANP32E (BioGRID) [PMID 30890647]; AQR (BioGRID) [PMID 30890647]; ARHGAP35 (BioGRID) [PMID 30890647]; ARID1A (BioGRID) [PMID 24981860, 30890647]; ARID1B (BioGRID) [PMID 24981860]; ARID2 (BioGRID) [PMID 24981860]; ARID3A (BioGRID) [PMID 30890647]; ARID3B (BioGRID) [PMID 30890647]; ARPC3 (BioGRID) [PMID 30890647]; ARPC4 (BioGRID) [PMID 30890647]; ARPIN (BioGRID) [PMID 30890647]; ARRB2 (IntAct/BioGRID) [PMID 17620599]; ASH2L (IntAct/BioGRID) [PMID 23414517]; ASPM (BioGRID) [PMID 30890647]; ATAD3A (BioGRID) [PMID 30890647]; ATF1 (BioGRID) [PMID 30890647]; ATP5F1A (BioGRID) [PMID 30890647]; ATP5F1B (BioGRID) [PMID 30890647]; ATP8B2 (BioGRID) [PMID 30890647]; AURKB (BioGRID) [PMID 31586073]; BAIAP2 (BioGRID) [PMID 30890647]; BAIAP2L1 (BioGRID) [PMID 30890647].
ACTC1 interacts with BAP1 (BioGRID) [PMID 35446349]; BASP1 (BioGRID) [PMID 30890647]; BCL11A (IntAct/BioGRID) [PMID 21988832]; BCL7A (BioGRID) [PMID 24981860]; BCL7C (IntAct/BioGRID) [PMID 24981860]; BCLAF1 (BioGRID) [PMID 30890647]; BICRA (BioGRID) [PMID 24981860]; BOD1L1 (BioGRID) [PMID 30890647]; BRD4 (BioGRID) [PMID 30890647]; BRD7 (BioGRID) [PMID 24981860]; BRD8 (BioGRID) [PMID 30890647]; BRD9 (BioGRID) [PMID 24981860]; C1QTNF9 (IntAct/BioGRID) [PMID 23414517]; CACTIN (BioGRID) [PMID 30890647]; CALD1 (BioGRID) [PMID 30890647]; CALM1 (BioGRID) [PMID 30890647]; CALM2 (BioGRID) [PMID 30890647]; CALM3 (BioGRID) [PMID 30890647]; CALR (BioGRID) [PMID 30890647]; CANX (BioGRID) [PMID 30890647]; CAP1 (BioGRID) [PMID 30890647]; CAP2 (BioGRID) [PMID 30890647, 33961781]; CAPN1 (BIND/BioGRID/HPRD) [PMID 12358155]; CAPZA1 (BioGRID) [PMID 30890647]; CAPZA2 (IntAct/BioGRID) [PMID 26496610, 30890647].
ACTC1 interacts with CAPZB (BioGRID) [PMID 30890647, 35271311]; CCDC8 (BioGRID) [PMID 24711643]; CCDC97 (BioGRID) [PMID 30890647]; CCNH (BioGRID) [PMID 30890647]; CCNK (BioGRID) [PMID 30890647]; CCNT1 (BioGRID) [PMID 30890647]; CCT2 (BioGRID) [PMID 30890647]; CCT3 (BioGRID) [PMID 30890647]; CCT4 (BioGRID) [PMID 30890647]; CCT5 (BioGRID) [PMID 30890647]; CCT6A (BioGRID) [PMID 30890647]; CCT6B (BioGRID) [PMID 30890647]; CCT7 (BioGRID) [PMID 30890647]; CCT8 (BioGRID) [PMID 30890647]; CD2AP (BioGRID) [PMID 17606992]; CDC5L (BioGRID) [PMID 30890647]; CDK12 (BioGRID) [PMID 30890647]; CDK13 (BioGRID) [PMID 30890647]; CDK5RAP2 (BioGRID) [PMID 29162697]; CDK7 (BioGRID) [PMID 30890647]; CDK9 (BioGRID) [PMID 26209609, 30890647]; CENPF (BioGRID) [PMID 30890647]; CFDP1 (BioGRID) [PMID 30890647]; CFL1 (IntAct/BioGRID/HPRD) [PMID 12207032, 30021884, 30890647, 33961781]; CFL2 (BioGRID) [PMID 30890647].
ACTC1 interacts with CFTR (IntAct) [PMID 36012204]; CHD3 (BioGRID) [PMID 28977666]; CHD4 (BioGRID) [PMID 28977666, 30890647]; CHERP (BioGRID) [PMID 30890647]; CHMP4B (BioGRID) [PMID 31586073]; CHMP5 (BioGRID) [PMID 30890647]; CHRAC1 (IntAct/BioGRID) [PMID 30021884]; CHTOP (BioGRID) [PMID 30890647]; CIC (BioGRID) [PMID 30890647]; CIT (BioGRID) [PMID 31586073]; CKAP2L (BioGRID) [PMID 30890647]; CKB (BioGRID) [PMID 30890647]; CLEC4E (BioGRID) [PMID 34709727]; CLTC (BioGRID) [PMID 30890647]; CNN2 (BioGRID) [PMID 30890647]; CNN3 (BioGRID) [PMID 30890647]; COBL (IntAct/BioGRID) [PMID 28514442, 33961781]; COBLL1 (BioGRID) [PMID 30890647]; CORO1B (BioGRID) [PMID 30890647]; CORO1C (BioGRID) [PMID 30890647]; CPSF1 (BioGRID) [PMID 30890647]; CPSF6 (BioGRID) [PMID 30890647]; CPSF7 (BioGRID) [PMID 30890647]; CRACD (BioGRID) [PMID 30890647]; CRNKL1 (BioGRID) [PMID 30890647].
ACTC1 interacts with CSTF1 (BioGRID) [PMID 30890647]; CSTF2 (BioGRID) [PMID 30890647]; CTBP1 (IntAct) [PMID 31041561]; CTTN (IntAct/BioGRID) [PMID 28877994, 30890647, 35271311]; CUL9 (BioGRID) [PMID 31343991]; CWC15 (BioGRID) [PMID 30890647]; CYFIP1 (BioGRID) [PMID 30890647]; CYFIP2 (BioGRID) [PMID 30890647]; DAPK1 (IntAct/BioGRID) [PMID 25852190]; DAPK3 (BioGRID) [PMID 30890647]; DARS1 (BioGRID) [PMID 30890647]; DBN1 (IntAct/BioGRID) [PMID 30021884, 30890647]; DBNL (BioGRID) [PMID 30890647]; DCAF7 (IntAct) [PMID 35016035]; DCTN1 (BioGRID) [PMID 30890647]; DCTN2 (BioGRID) [PMID 30890647]; DCTN4 (BioGRID) [PMID 30890647]; DDRGK1 (BioGRID) [PMID 32807901]; DDX1 (BioGRID) [PMID 30890647]; DDX10 (BioGRID) [PMID 30890647]; DDX17 (BioGRID) [PMID 30890647]; DDX21 (BioGRID) [PMID 30890647]; DDX23 (BioGRID) [PMID 30890647]; DDX39B (BioGRID) [PMID 30890647]; DDX46 (BioGRID) [PMID 30890647].
ACTC1 interacts with DHX15 (BioGRID) [PMID 30890647]; DHX16 (BioGRID) [PMID 30890647]; DHX40 (BioGRID) [PMID 30890647]; DIAPH1 (BioGRID) [PMID 30890647]; DISC1 (IntAct/BioGRID) [PMID 29961565]; DLST (BioGRID) [PMID 30890647]; DMAP1 (BioGRID) [PMID 30890647]; DMD (HPRD) [PMID 11997265]; DMTN (HPRD) [PMID 12011427]; DNAJA1 (BioGRID) [PMID 30890647]; DNAJA4 (BioGRID) [PMID 30890647]; DNAJC8 (BioGRID) [PMID 30890647]; DNM1L (BioGRID) [PMID 30890647]; DOCK7 (BioGRID) [PMID 30890647]; DOP1A (IntAct/BioGRID) [PMID 30021884]; DPF1 (BioGRID) [PMID 24981860]; DPF2 (IntAct/BioGRID) [PMID 24981860]; DPF3 (BioGRID) [PMID 24981860]; DPP4 (BioGRID) [PMID 34709727]; DPYSL3 (BioGRID) [PMID 30890647]; DPYSL4 (BioGRID) [PMID 30890647]; DPYSL5 (BioGRID) [PMID 30890647]; DST (BioGRID) [PMID 30890647]; DUSP10 (BioGRID) [PMID 33961781]; DYNC1H1 (BioGRID) [PMID 30890647].
ACTC1 interacts with DYNLL1 (HPRD) [PMID 14760703]; ECH1 (BioGRID) [PMID 30890647]; ECT2 (BioGRID) [PMID 31586073]; EEF1G (BioGRID) [PMID 30890647]; EEF2 (BioGRID) [PMID 30890647]; EIF2S1 (BioGRID) [PMID 30890647]; EIF3B (BioGRID) [PMID 30890647]; EIF4A1 (BioGRID) [PMID 30890647]; EIF4A3 (BioGRID) [PMID 23084401]; EIF5A (BioGRID) [PMID 30890647]; ENAH (BioGRID) [PMID 30890647]; ENY2 (BioGRID) [PMID 30890647]; EP400 (BioGRID) [PMID 30890647]; EPRS1 (BioGRID) [PMID 30890647]; EPS8 (BioGRID) [PMID 30890647]; ERBB3 (BioGRID) [PMID 24189400]; ERRFI1 (BioGRID) [PMID 24189400]; ESD (BioGRID) [PMID 30890647]; ESF1 (BioGRID) [PMID 30890647]; ESR1 (IntAct/BioGRID) [PMID 20308691, 21182205]; ESR2 (BioGRID) [PMID 29509190]; EZR (BioGRID/HPRD) [PMID 12271120, 30890647]; FARSB (BioGRID) [PMID 30890647]; FASN (BioGRID) [PMID 30890647]; FBP1 (BioGRID) [PMID 32041737].
ACTC1 interacts with FBXO30 (BioGRID) [PMID 30890647]; FBXO40 (BioGRID) [PMID 33961781]; FBXO7 (BioGRID) [PMID 27503909]; FBXW8 (BioGRID) [PMID 31343991]; FEN1 (BioGRID) [PMID 30890647]; FGD5 (BioGRID) [PMID 33762435]; FLII (BioGRID) [PMID 30890647]; FLNA (BioGRID) [PMID 30890647]; FLNB (BioGRID) [PMID 30890647]; FMN2 (BioGRID) [PMID 30890647]; FNBP4 (BioGRID) [PMID 30890647]; FSCN1 (HPRD) [PMID 12139639]; FUBP1 (BioGRID) [PMID 30890647]; FUS (BioGRID) [PMID 30890647]; FZR1 (BioGRID) [PMID 33306668]; GAPDH (IntAct/BioGRID) [PMID 21900206, 30890647]; GAPVD1 (BioGRID) [PMID 30890647]; GATAD2A (BioGRID) [PMID 30890647]; GATAD2B (BioGRID) [PMID 30890647]; GC (HPRD) [PMID 12452439]; GCG (BioGRID) [PMID 30713523]; GNAI3 (BioGRID) [PMID 30890647]; GNG12 (BioGRID) [PMID 30890647]; GOLGB1 (BioGRID) [PMID 30890647]; GPHN (BioGRID) [PMID 30890647].
ACTC1 interacts with GPKOW (BioGRID) [PMID 30890647]; GRB2 (IntAct) [PMID 12577067]; GSN (BioGRID) [PMID 30890647, 33961781]; GTF2E1 (BioGRID) [PMID 30890647]; GTF2E2 (BioGRID) [PMID 30890647]; GTF2F1 (BioGRID) [PMID 30890647]; GTF2I (BioGRID) [PMID 30890647]; GTF3C4 (BioGRID) [PMID 30890647]; GTPBP4 (BioGRID) [PMID 30890647]; H1-10 (BioGRID) [PMID 30890647]; H1-4 (BioGRID) [PMID 30890647]; H2AC1 (BioGRID) [PMID 30890647]; H2AC12 (BioGRID) [PMID 30890647]; H2AZ1 (BioGRID) [PMID 30890647]; H2BC12 (BioGRID) [PMID 30890647]; HACE1 (BioGRID) [PMID 24614889]; HADHA (BioGRID) [PMID 30890647]; HDAC6 (BioGRID) [PMID 35676659]; HDGFL2 (BioGRID) [PMID 30890647]; HEXIM1 (BioGRID) [PMID 29845934]; HINT1 (BioGRID) [PMID 30890647]; HMGB1 (BioGRID) [PMID 30890647]; HMGN2 (BioGRID) [PMID 30890647]; HNRNPD (BioGRID) [PMID 30890647]; HNRNPF (BioGRID) [PMID 30890647].
ACTC1 interacts with HNRNPM (BioGRID) [PMID 30890647]; HSPA1A (BioGRID) [PMID 30890647]; HSPA1B (BioGRID) [PMID 30890647]; HSPA7 (BioGRID) [PMID 30890647]; HSPB1 (HPRD) [PMID 12087068]; HSPB2 (IntAct/BioGRID) [PMID 26465331]; HSPD1 (BioGRID) [PMID 30890647]; HTATSF1 (BioGRID) [PMID 30890647]; IFITM3 (BioGRID) [PMID 34709727]; IFTAP (IntAct) [PMID 35016035]; IGF2BP1 (BioGRID) [PMID 30890647]; IK (BioGRID) [PMID 30890647]; IL23R (BioGRID) [PMID 33961781]; INF2 (BioGRID) [PMID 30890647]; ING1 (BioGRID) [PMID 30890647]; ING3 (BioGRID) [PMID 30890647]; IRF2BP2 (BioGRID) [PMID 30890647]; IRS4 (BioGRID) [PMID 30890647]; ISG15 (BioGRID) [PMID 33024031]; ISY1 (BioGRID) [PMID 30890647]; ITFG1 (BioGRID) [PMID 25437307]; ITGA4 (BioGRID) [PMID 22623428]; JAZF1 (IntAct) [PMID 35016035]; JPT2 (BioGRID) [PMID 30890647]; KAT14 (BioGRID) [PMID 30890647].
ACTC1 interacts with KDM3A (BioGRID) [PMID 30890647]; KDM3B (BioGRID) [PMID 30890647]; KHSRP (BioGRID) [PMID 30890647]; KIAA1143 (BioGRID) [PMID 30890647]; KIF14 (BioGRID) [PMID 31586073]; KIF20A (BioGRID) [PMID 31586073]; KIF20B (BioGRID) [PMID 30890647]; KIF23 (BioGRID) [PMID 31586073]; KIF4A (BioGRID) [PMID 30890647]; KLHL17 (HPRD) [PMID 12063253]; KLHL2 (BioGRID) [PMID 10397770]; KMT2B (BioGRID) [PMID 30890647]; KPNA2 (BioGRID) [PMID 30890647]; KPNA4 (BioGRID) [PMID 30890647]; KPNA6 (BioGRID) [PMID 30890647]; KPNB1 (BioGRID) [PMID 30890647]; KPTN (HPRD) [PMID 12019562]; L1TD1 (IntAct) [PMID 25702638]; LAMC2 (BioGRID) [PMID 30890647]; LARP7 (BioGRID) [PMID 29845934, 30890647]; LARS1 (BioGRID) [PMID 30890647]; LASP1 (HPRD) [PMID 9848085]; LCP1 (BioGRID) [PMID 30890647]; LENG8 (BioGRID) [PMID 30890647]; LEO1 (BioGRID) [PMID 30890647].
ACTC1 interacts with LIMA1 (IntAct/BioGRID) [PMID 26496610, 30890647]; LINC00624 (BioGRID) [PMID 36252997]; LMO7 (BioGRID) [PMID 30890647]; LRCH2 (BioGRID) [PMID 30890647]; LRRC20 (BioGRID) [PMID 33961781]; LRRFIP1 (BioGRID) [PMID 30890647]; LRRFIP2 (BioGRID) [PMID 30890647]; LRRK2 (IntAct) [PMID 31046837]; LRSAM1 (IntAct) [PMID 27615052]; LRWD1 (BioGRID) [PMID 30890647]; LSM1 (BioGRID) [PMID 30890647]; LUZP1 (BioGRID) [PMID 30890647]; LY6D (BioGRID) [PMID 30890647]; MACROH2A1 (BioGRID) [PMID 30890647]; MAGEA3 (BioGRID) [PMID 31267705]; MAGOH (BioGRID) [PMID 23084401]; MAPT (IntAct) [PMID 26269332, 35063084]; MARCKSL1 (BioGRID) [PMID 30890647]; MBD3 (BioGRID) [PMID 30890647]; MBIP (BioGRID) [PMID 30890647]; MCM2 (BioGRID) [PMID 25963833]; MDC1 (BioGRID) [PMID 30890647]; MDH2 (BioGRID) [PMID 30890647]; MED1 (BioGRID) [PMID 30890647]; MEPCE (BioGRID) [PMID 29845934, 30890647].
ACTC1 interacts with METTL14 (IntAct/BioGRID) [PMID 29507755]; METTL3 (IntAct/BioGRID) [PMID 29507755]; MFAP1 (BioGRID) [PMID 30890647]; MIB2 (HPRD) [PMID 14507647]; MKI67 (BioGRID) [PMID 30890647]; MNAT1 (BioGRID) [PMID 30890647]; MPC1 (IntAct/HPRD) [PMID 16169070]; MPRIP (BioGRID) [PMID 30890647]; MRGBP (BioGRID) [PMID 30890647]; MRPL12 (BioGRID) [PMID 30890647]; MRTFA (BioGRID) [PMID 30890647]; MRTFB (BioGRID) [PMID 30890647]; MSH2 (BioGRID) [PMID 30890647]; MSH6 (BioGRID) [PMID 30890647]; MTA1 (BioGRID) [PMID 30890647]; MTA2 (BioGRID) [PMID 30890647]; MTHFD1 (BioGRID) [PMID 30890647]; MYBPC3 (IntAct) [PMID 21569246, 23980194]; MYC (IntAct/BioGRID) [PMID 21150319]; MYH10 (BioGRID) [PMID 22939629, 30890647]; MYH9 (IntAct/BioGRID) [PMID 26496610, 30890647]; MYL12A (BioGRID) [PMID 30890647]; MYL6 (BioGRID) [PMID 30890647]; MYLK (HPRD) [PMID 12110694]; MYO18A (IntAct) [PMID 26496610].
ACTC1 interacts with MYO1B (BioGRID) [PMID 30890647]; MYO1C (BioGRID) [PMID 30890647]; MYO1D (BioGRID) [PMID 30890647]; MYO6 (BioGRID) [PMID 30890647]; NAA80 (BioGRID) [PMID 33961781]; NAP1L1 (BioGRID) [PMID 30890647]; NAPA (IntAct) [PMID 28877994]; NAPG (IntAct) [PMID 28877994]; NASP (BioGRID) [PMID 30890647]; NCKAP1 (BioGRID) [PMID 30890647]; NDN (BioGRID) [PMID 32529326]; NDUFA4L2 (IntAct/BioGRID) [PMID 28514442]; NEK4 (IntAct/BioGRID) [PMID 25798074]; NEK9 (BioGRID) [PMID 30890647]; NELFA (BioGRID) [PMID 30890647]; NELFE (BioGRID) [PMID 30890647]; NEXN (BioGRID) [PMID 33961781]; NGB (BioGRID) [PMID 31405213]; NLRC3 (IntAct/BioGRID) [PMID 30021884]; NOLC1 (BioGRID) [PMID 30890647]; NOP2 (BioGRID) [PMID 30890647]; NPB (IntAct/BioGRID) [PMID 28514442, 33961781]; NPHP4 (IntAct) [PMID 21565611]; NPM1 (BioGRID) [PMID 30890647]; NR2C2 (BioGRID) [PMID 30463901].
ACTC1 interacts with NSRP1 (BioGRID) [PMID 30890647]; NUCKS1 (BioGRID) [PMID 30890647]; NUDT21 (BioGRID) [PMID 30890647]; NUMA1 (BioGRID) [PMID 30890647]; NUP153 (BioGRID) [PMID 30890647]; NUP43 (BioGRID) [PMID 26912792]; NUP50 (BioGRID) [PMID 30890647]; NUPR1 (BioGRID) [PMID 32780723]; NUTM2F (IntAct) [PMID 35016035]; OBSL1 (BioGRID) [PMID 31343991]; OCRL (IntAct) [PMID 25107275]; OGT (BioGRID) [PMID 32994395]; OR7A17 (BioGRID) [PMID 33961781]; OR8U8 (IntAct/BioGRID) [PMID 30021884]; OR9A4 (BioGRID) [PMID 30890647]; ORC2 (BioGRID) [PMID 30890647]; ORC5 (BioGRID) [PMID 30890647]; PA2G4 (BioGRID) [PMID 30890647]; PABPC1 (BioGRID) [PMID 30890647]; PABPN1 (BioGRID) [PMID 30890647]; PAICS (BioGRID) [PMID 30890647]; PAN2 (BioGRID) [PMID 23398456]; PAPOLA (BioGRID) [PMID 30890647]; PARK7 (BioGRID) [PMID 30890647]; PAXBP1 (BioGRID) [PMID 30890647].
ACTC1 interacts with PCNA (BioGRID) [PMID 30890647]; PDCD6IP (BioGRID) [PMID 12771190]; PDCL3 (BioGRID) [PMID 30890647]; PDIA6 (BioGRID) [PMID 30890647]; PEBP1 (BioGRID) [PMID 30890647]; PEX1 (BioGRID) [PMID 30890647]; PEX14 (BioGRID) [PMID 30890647]; PFDN4 (BioGRID) [PMID 30890647]; PFDN5 (BioGRID) [PMID 30890647]; PFDN6 (BioGRID) [PMID 30890647]; PFN1 (BioGRID) [PMID 30890647]; PFN2 (BioGRID) [PMID 30890647]; PFN3 (BioGRID) [PMID 33961781]; PGK1 (BioGRID) [PMID 30890647]; PHACTR2 (IntAct/BioGRID) [PMID 28514442, 30890647, 33961781]; PHACTR3 (IntAct/BioGRID) [PMID 28330616]; PHACTR4 (BioGRID) [PMID 30890647]; PHAX (BioGRID) [PMID 30890647]; PHB1 (BioGRID) [PMID 27025967, 30890647]; PHB2 (BioGRID) [PMID 30890647]; PHF3 (BioGRID) [PMID 30890647]; PHF5A (BioGRID) [PMID 30890647]; PHGDH (IntAct) [PMID 28877994]; PIAS1 (BioGRID) [PMID 34537242]; PLA2R1 (IntAct/BioGRID) [PMID 30021884].
ACTC1 interacts with PLCZ1 (IntAct/BioGRID) [PMID 30021884]; PLEC (IntAct/BioGRID/HPRD) [PMID 12136158, 30021884]; PLEKHA4 (BioGRID) [PMID 31091453]; PLEKHA7 (IntAct) [PMID 28877994]; PLS1 (BioGRID) [PMID 30890647]; PLS3 (BioGRID) [PMID 30890647]; PNISR (BioGRID) [PMID 30890647]; POLA1 (BioGRID) [PMID 30890647]; POLA2 (BioGRID) [PMID 30890647]; POP1 (BioGRID) [PMID 30890647]; POTEF (BioGRID) [PMID 30890647]; POTEI (BioGRID) [PMID 30890647]; POTEJ (BioGRID) [PMID 30890647]; PPA1 (BioGRID) [PMID 30890647]; PPIE (BioGRID) [PMID 30890647]; PPIL4 (BioGRID) [PMID 30890647]; PPP1CB (IntAct) [PMID 26496610]; PPP1CC (BioGRID) [PMID 30890647]; PPP4R2 (BioGRID) [PMID 30890647]; PRC1 (BioGRID) [PMID 31586073]; PRCC (BioGRID) [PMID 30890647]; PRDX6 (BioGRID) [PMID 30890647]; PRIM1 (BioGRID) [PMID 30890647]; PRIM2 (BioGRID) [PMID 30890647]; PRKCE (HPRD) [PMID 11968018].
ACTC1 interacts with PRKN (IntAct/BioGRID) [PMID 25959826, 35256949, 35509820]; PRPF3 (BioGRID) [PMID 30890647]; PRPF31 (BioGRID) [PMID 30890647]; PRPF4 (BioGRID) [PMID 30890647]; PRPF40A (BioGRID) [PMID 30890647]; PRPF6 (BioGRID) [PMID 30890647]; PSMC3 (BioGRID) [PMID 30890647]; PSMC4 (BioGRID) [PMID 30890647]; PSMC5 (BioGRID) [PMID 30890647]; PSMD7 (BioGRID) [PMID 30890647]; PSME3 (BioGRID) [PMID 30890647]; PSPC1 (BioGRID) [PMID 30890647]; PTGES3 (BioGRID) [PMID 30890647]; PTMA (BioGRID) [PMID 30890647]; PTMS (BioGRID) [PMID 30890647]; PUF60 (BioGRID) [PMID 30890647]; PUS7 (BioGRID) [PMID 30890647]; QARS1 (BioGRID) [PMID 30890647]; RAC1 (BioGRID) [PMID 31871319]; RACK1 (BioGRID) [PMID 30890647]; RAI14 (BioGRID) [PMID 30890647]; RAPH1 (BioGRID) [PMID 30890647]; RARA (BioGRID) [PMID 30890647]; RBBP6 (BioGRID) [PMID 30890647]; RBBP7 (BioGRID) [PMID 30890647].
ACTC1 interacts with RBM15 (BioGRID) [PMID 30890647]; RBM17 (BioGRID) [PMID 30890647]; RBM25 (BioGRID) [PMID 30890647]; RBM33 (BioGRID) [PMID 30890647]; RBM45 (IntAct/BioGRID) [PMID 26979993]; RBX1 (BioGRID) [PMID 30349055]; RCC2 (BioGRID) [PMID 30890647]; REG3A (BioGRID) [PMID 33961781]; REX1BD (BioGRID) [PMID 30890647]; RHOA (BioGRID) [PMID 31871319]; RHOB (BioGRID) [PMID 31871319]; RHOC (BioGRID) [PMID 31871319]; RIF1 (BioGRID) [PMID 30890647]; RNASEH2C (BioGRID) [PMID 30890647]; RNF113A (BioGRID) [PMID 30890647]; RNF20 (BioGRID) [PMID 30890647]; RNF4 (BioGRID) [PMID 32521226]; RNPC3 (IntAct/BioGRID) [PMID 30021884]; RPL10 (BioGRID) [PMID 30890647]; RPL10A (BioGRID) [PMID 30890647]; RPL12 (BioGRID) [PMID 30890647]; RPL14 (BioGRID) [PMID 30890647]; RPL17 (BioGRID) [PMID 30890647]; RPL19 (BioGRID) [PMID 30890647]; RPL21 (BioGRID) [PMID 30890647].
ACTC1 interacts with RPL23 (BioGRID) [PMID 30890647]; RPL23A (BioGRID) [PMID 30890647]; RPL26 (BioGRID) [PMID 30890647]; RPL3 (BioGRID) [PMID 30890647]; RPL32 (BioGRID) [PMID 30890647]; RPL35A (BioGRID) [PMID 30890647]; RPLP0 (BioGRID) [PMID 30890647]; RPLP1 (BioGRID) [PMID 30890647]; RPN1 (IntAct) [PMID 28877994]; RPP30 (BioGRID) [PMID 30890647]; RPRD1B (IntAct) [PMID 28877994]; RPRD2 (BioGRID) [PMID 30890647]; RPS10 (BioGRID) [PMID 30890647]; RPS12 (BioGRID) [PMID 30890647]; RPS18 (BioGRID) [PMID 30890647]; RPS2 (BioGRID) [PMID 30890647]; RPS24 (BioGRID) [PMID 30890647]; RPS26 (BioGRID) [PMID 30890647]; RPS3A (BioGRID) [PMID 30890647]; RPS5 (BioGRID) [PMID 30890647]; RPS7 (BioGRID) [PMID 30890647]; RPS9 (BioGRID) [PMID 30890647]; RPSA (IntAct/BioGRID) [PMID 28877994, 30890647]; RRBP1 (IntAct) [PMID 28877994]; RRP15 (BioGRID) [PMID 30890647].
ACTC1 interacts with RSPRY1 (IntAct) [PMID 28877994]; RTF1 (BioGRID) [PMID 30890647]; RTRAF (BioGRID) [PMID 30890647]; RUVBL1 (BioGRID) [PMID 30890647]; RUVBL2 (BioGRID) [PMID 30890647]; SAFB (IntAct) [PMID 28877994]; SAP30BP (BioGRID) [PMID 30890647]; SART1 (BioGRID) [PMID 30890647]; SART3 (BioGRID) [PMID 30890647]; SATB2 (BioGRID) [PMID 30890647]; SCAF4 (BioGRID) [PMID 30890647]; SCIN (BioGRID/HPRD) [PMID 12438125, 33961781]; SCYL2 (IntAct/BioGRID) [PMID 30021884]; SDC4 (IntAct) [PMID 28877994]; SDCBP (BioGRID) [PMID 30890647]; SEC13 (IntAct) [PMID 28877994]; SEC23A (IntAct) [PMID 28877994]; SEC23B (IntAct) [PMID 28877994]; SEC24C (IntAct) [PMID 28877994]; SEH1L (IntAct) [PMID 28877994]; SEMA7A (IntAct) [PMID 28877994]; SEPHS1 (IntAct) [PMID 28877994]; SEPTIN11 (BioGRID) [PMID 30890647]; SEPTIN2 (IntAct) [PMID 28877994]; SEPTIN7 (IntAct/BioGRID) [PMID 28877994, 30890647].
ACTC1 interacts with SEPTIN9 (BioGRID) [PMID 30890647]; SERBP1 (BioGRID) [PMID 30890647]; SERPINH1 (IntAct) [PMID 28877994]; SET (IntAct/BioGRID) [PMID 28877994, 30890647]; SETD1A (IntAct) [PMID 28877994]; SF1 (IntAct/BioGRID) [PMID 28877994, 30890647]; SF3A1 (BioGRID) [PMID 30890647]; SF3A2 (BioGRID) [PMID 30890647]; SF3A3 (BioGRID) [PMID 30890647]; SF3B1 (BioGRID) [PMID 30890647]; SF3B2 (BioGRID) [PMID 30890647]; SF3B3 (BioGRID) [PMID 30890647]; SF3B4 (BioGRID) [PMID 30890647]; SF3B5 (BioGRID) [PMID 30890647]; SFPQ (IntAct/BioGRID) [PMID 28877994, 30890647]; SGF29 (IntAct) [PMID 28877994]; SGTA (IntAct) [PMID 28877994]; SH3GL1 (IntAct) [PMID 28877994]; SH3KBP1 (IntAct/BioGRID) [PMID 17606992, 28877994]; SHKBP1 (IntAct) [PMID 28877994]; SHTN1 (BioGRID) [PMID 30890647]; SIPA1L3 (IntAct) [PMID 28877994]; SKP1 (BioGRID) [PMID 30890647]; SLBP (IntAct) [PMID 28877994]; SLC4A1 (HPRD) [PMID 12898519].
ACTC1 interacts with SLC4A1AP (BioGRID) [PMID 30890647]; SMARCA2 (BioGRID) [PMID 24981860]; SMARCA4 (BioGRID) [PMID 22573825, 30890647]; SMARCA5 (BioGRID) [PMID 30890647]; SMARCB1 (IntAct/BioGRID) [PMID 24981860, 30890647]; SMARCC1 (BioGRID) [PMID 30890647]; SMARCC2 (BioGRID) [PMID 30890647]; SMARCD1 (BioGRID) [PMID 24981860, 30890647]; SMARCD2 (BioGRID) [PMID 24981860, 30890647]; SMARCD3 (BioGRID) [PMID 24981860]; SMARCE1 (BioGRID) [PMID 30890647]; SMN1 (IntAct) [PMID 28877994]; SMN2 (IntAct) [PMID 28877994]; SMTN (IntAct) [PMID 28877994]; SMU1 (BioGRID) [PMID 30890647]; SNAP29 (BioGRID) [PMID 30890647]; SNIP1 (BioGRID) [PMID 30404004]; SNRNP200 (BioGRID) [PMID 30890647]; SNRNP40 (BioGRID) [PMID 30890647]; SNRNP70 (IntAct/BioGRID) [PMID 28877994, 29802200, 30890647]; SNRPA1 (BioGRID) [PMID 30890647]; SNW1 (IntAct/BioGRID) [PMID 28877994, 30890647]; SNX9 (IntAct) [PMID 28877994]; SON (BioGRID) [PMID 30890647]; SORBS1 (IntAct/BioGRID) [PMID 28877994, 30890647].
ACTC1 interacts with SORBS2 (IntAct) [PMID 28877994]; SORBS3 (HPRD) [PMID 12207032]; SP1 (BioGRID) [PMID 22266860]; SPDL1 (BioGRID) [PMID 30890647]; SPDYE4 (IntAct) [PMID 35016035]; SPINT1 (IntAct) [PMID 28877994]; SPIRE1 (BioGRID) [PMID 30890647]; SPTAN1 (IntAct/BioGRID) [PMID 28877994, 30890647]; SPTBN1 (IntAct/BioGRID) [PMID 28877994, 30890647]; SQSTM1 (IntAct) [PMID 28877994]; SRC (IntAct) [PMID 28877994]; SRCAP (BioGRID) [PMID 30890647]; SRRM1 (BioGRID) [PMID 30890647]; SRRM2 (IntAct/BioGRID) [PMID 28877994, 30890647]; SRRT (IntAct) [PMID 28877994]; SRSF11 (BioGRID) [PMID 30890647]; SS18 (BioGRID) [PMID 24981860]; SS18L1 (BioGRID) [PMID 24981860]; SSB (BioGRID) [PMID 30890647]; SSR1 (IntAct) [PMID 28877994]; SSX2 (BioGRID) [PMID 24981860]; SSX2B (BioGRID) [PMID 24981860]; ST13P4 (BioGRID) [PMID 30890647]; STAT1 (BioGRID) [PMID 30890647]; STEEP1 (BioGRID) [PMID 30890647].
ACTC1 interacts with STOML2 (IntAct) [PMID 28877994]; STON2 (IntAct) [PMID 28877994]; SUGP1 (BioGRID) [PMID 30890647]; SUN2 (IntAct) [PMID 22555292]; SUZ12 (IntAct) [PMID 35016035]; SYNE1 (BioGRID/HPRD) [PMID 12118075, 12408964]; SYNE2 (BioGRID/HPRD) [PMID 12118075]; SYNJ1 (BioGRID) [PMID 30890647]; TADA2A (BioGRID) [PMID 20508642, 30890647]; TAF10 (BioGRID) [PMID 30890647]; TAF6 (BioGRID) [PMID 30890647]; TAGLN2 (BioGRID) [PMID 30890647]; TASL (BioGRID) [PMID 33961781]; TCERG1 (BioGRID) [PMID 30890647]; TCOF1 (BioGRID) [PMID 30890647]; TCP1 (BioGRID) [PMID 30890647]; TEX101 (IntAct) [PMID 30097533]; TFCP2 (BioGRID) [PMID 31501420]; TFIP11 (BioGRID) [PMID 30890647]; TGFB2 (BioGRID) [PMID 30890647]; THRAP3 (BioGRID) [PMID 30890647]; TIMD4 (BioGRID) [PMID 30890647]; TLK1 (BioGRID) [PMID 30890647]; TLN1 (BioGRID) [PMID 30890647]; TMCC2 (BioGRID) [PMID 33961781].
ACTC1 interacts with TMOD2 (BioGRID) [PMID 30890647]; TMOD3 (IntAct/BioGRID) [PMID 28514442, 30890647, 33961781]; TMPO (BioGRID) [PMID 30890647]; TNF (BioGRID) [PMID 27545878]; TNNI3K (IntAct/BioGRID/HPRD) [PMID 12721663]; TP53BP1 (BioGRID) [PMID 30890647]; TPM1 (IntAct/BioGRID) [PMID 22939629, 30021884]; TPR (BioGRID) [PMID 30890647]; TPX2 (BioGRID) [PMID 30890647]; TRAF3IP1 (IntAct/BioGRID) [PMID 20391533]; TRIM28 (BioGRID) [PMID 30890647]; TRIM37 (BioGRID) [PMID 33194618]; TRIM63 (IntAct) [PMID 18157088]; TRIM67 (BioGRID) [PMID 36215168]; TRIM9 (BioGRID) [PMID 30890647]; TRRAP (BioGRID) [PMID 30890647]; TTC17 (BioGRID) [PMID 30890647]; TTK (BioGRID) [PMID 30890647]; TUBA1C (BioGRID) [PMID 30890647]; TWF1 (BioGRID) [PMID 30890647]; TWF2 (IntAct/BioGRID) [PMID 28514442, 30890647, 33961781]; TXN (BioGRID) [PMID 30890647]; U2AF1 (BioGRID) [PMID 30890647]; U2SURP (BioGRID) [PMID 30890647]; UBA1 (BioGRID) [PMID 30890647].
ACTC1 interacts with UBC (BioGRID) [PMID 28190767]; UBE2O (BioGRID) [PMID 30890647]; UBL4A (BioGRID) [PMID 23246001]; UCHL1 (BioGRID) [PMID 30890647]; UCHL5 (BioGRID) [PMID 21800051]; UFL1 (BioGRID) [PMID 32807901]; USP14 (BioGRID) [PMID 30425250]; USP7 (BioGRID) [PMID 30890647]; UTRN (BioGRID) [PMID 30890647]; VASP (BioGRID) [PMID 30890647]; VCAM1 (IntAct) [PMID 22623428]; VCL (BIND/BioGRID) [PMID 15163412, 30890647]; VCP (BioGRID) [PMID 30890647]; VIRMA (BioGRID) [PMID 29507755]; VSIG1 (BioGRID) [PMID 30890647]; WAC (BioGRID) [PMID 30890647]; WAS (HPRD) [PMID 12029088]; WASF2 (BioGRID) [PMID 30890647]; WASH6P (BioGRID) [PMID 30890647]; WASHC2A (BioGRID) [PMID 30890647]; WASHC5 (BioGRID) [PMID 30890647]; WASL (BioGRID) [PMID 30890647]; WBP11 (BioGRID) [PMID 30890647]; WDHD1 (BioGRID) [PMID 30890647]; WDR1 (BioGRID) [PMID 30890647].
ACTC1 interacts with WDR70 (BioGRID) [PMID 30890647]; WIPF1 (HPRD) [PMID 12029088]; WIPF2 (BioGRID) [PMID 30890647]; WIPF3 (BioGRID) [PMID 30890647]; WIZ (BioGRID) [PMID 30890647]; WRNIP1 (BioGRID) [PMID 30890647]; WTAP (IntAct/BioGRID) [PMID 29507755, 30890647]; XAB2 (BioGRID) [PMID 30890647]; YAP1 (BioGRID) [PMID 31501420]; YBX1 (BioGRID) [PMID 30890647]; YBX3 (BioGRID) [PMID 30890647]; YEATS2 (BioGRID) [PMID 30890647]; YEATS4 (BioGRID) [PMID 30890647]; YJU2 (BioGRID) [PMID 30890647]; YLPM1 (BioGRID) [PMID 30890647]; YWHAB (BioGRID) [PMID 30890647]; YWHAE (BioGRID) [PMID 30890647]; YWHAG (BioGRID) [PMID 30890647]; YWHAZ (BioGRID) [PMID 30890647]; ZBTB9 (BioGRID) [PMID 30890647]; ZC3H4 (BioGRID) [PMID 30890647]; ZCCHC8 (BioGRID) [PMID 30890647]; ZFR (BioGRID) [PMID 30890647]; ZHX3 (BioGRID) [PMID 30890647]; ZMAT2 (BioGRID) [PMID 30890647].
ACTC1 interacts with ZMYM4 (IntAct/BioGRID) [PMID 27705803]; ZNF318 (BioGRID) [PMID 30890647]; ZNF695 (BioGRID) [PMID 33961781]; ZRANB1 (BioGRID) [PMID 35944360]; ZRANB2 (BioGRID) [PMID 30890647]; ZYX (BioGRID) [PMID 30890647]; ZZZ3 (BioGRID) [PMID 30890647].